# Sirt1/2-IN-2

Organism: Homo sapiens
Source: Probes & Drugs

Targets (25):
- PHKA2 (phosphorylase kinase regulatory subunit alpha 2): biochemical pActivity 4.85
- RORC (RAR related orphan receptor C): biochemical pActivity 5.12
- KDM4E (lysine demethylase 4E): biochemical pActivity 4.9
- POLB (DNA polymerase beta): biochemical pActivity 4.65
- DDIT3 (DNA damage inducible transcript 3): biochemical pActivity 5.0
- FBXO3 (F-box protein 3): biochemical pActivity 5.7
- HKDC1 (hexokinase domain containing 1): biochemical pActivity 5.0
- THRB (thyroid hormone receptor beta): biochemical pActivity 4.15
- TGR: biochemical pActivity 6.05
- FFP: biochemical pActivity 5.05
- ALDH1A1 (aldehyde dehydrogenase 1 family member A1): biochemical pActivity 4.85
- GAA (alpha glucosidase): biochemical pActivity 4.75
- HTT (huntingtin): biochemical pActivity 5.35
- MPI (mannose phosphate isomerase): biochemical pActivity 5.48
- BLM (BLM RecQ like helicase): biochemical pActivity 4.55
- RTT109: biochemical pActivity 5.54
- NFE2L2 (NFE2 like bZIP transcription factor 2): biochemical pActivity 4.21
- MEN1 (menin 1): biochemical pActivity 4.85
- KEAP1 (kelch like ECH associated protein 1): biochemical pActivity 4.21
- KMT2A (lysine methyltransferase 2A): biochemical pActivity 4.85
- MAPT (microtubule associated protein tau): biochemical pActivity 4.95
- APOBEC3G (apolipoprotein B mRNA editing enzyme catalytic subunit 3G): biochemical pActivity 5.5
- MCL1 (MCL1 apoptosis regulator, BCL2 family member): biochemical pActivity 4.93
- PAX8 (paired box 8): cellular pActivity 5.02
- CASP6 (caspase 6): biochemical pActivity 6.04
